GO term: mRNA catabolic process
Species: Nakaseomyces glabratus CBS 138
Database: Gene Ontology annotations
Description: The chemical reactions and pathways resulting in the breakdown of mRNA, messenger RNA, which is responsible for carrying the coded genetic 'message', transcribed from DNA, to sites of protein assembly at the ribosomes.
Identifier: GO:0006402
Synonyms: mRNA breakdown; mRNA catabolism; mRNA degradation
Parent terms: is a RNA catabolic process; is a negative regulation of gene expression; is a mRNA metabolic process
Child terms with annotated genes: nuclear-transcribed mRNA catabolic process (20)
Aspect: biological process
Evidence codes: IEA electronic annotation; IMP mutant phenotype

Genes annotated directly (5):
- CAGL0M03553g: acts upstream of or within, IEA
- CNB1 (calcineurin regulatory subunit B): acts upstream of or within, IMP PMID:23382685
- CRZ1 (DNA-binding transcription factor CRZ1): acts upstream of or within, IMP PMID:23382685
- IRE1 (bifunctional endoribonuclease/protein kinase IRE1): acts upstream of or within, IMP PMID:23382685
- SLT2 (mitogen-activated serine/threonine-protein kinase SLT2): acts upstream of or within, IMP PMID:23382685

Further genes annotated to more specific terms (19):
CAGL0B04675g CAGL0C01925g CAGL0D04312g CAGL0D06182g CAGL0E02585g CAGL0G03465g CAGL0G09317g CAGL0H03949g CAGL0H04411g CAGL0J02200g CAGL0K01309g CAGL0L02277g CAGL0L04004g CAGL0L05544g CAGL0L10120g CAGL0L11792g CAGL0M05159g EPA14a EPA14b
